nucleoside salvage
Schizosaccharomyces pombe, Gene Ontology annotations

Any process which produces a nucleotide, a nucleobase linked to either beta-D-ribofuranose (ribonucleoside) or 2-deoxy-beta-D-ribofuranose (a deoxyribonucleotide), from derivatives of it without de novo synthesis.

Identifier: GO:0043174
Parent terms: is a nucleoside biosynthetic process; is a metabolic compound salvage
Child terms with annotated genes: purine ribonucleoside salvage (5); pyrimidine nucleoside salvage (2)
Aspect: biological process
Evidence codes: ISS sequence or structural similarity

Genes annotated directly (1):
- qng1 (protein qng1): involved in, ISS

Further genes annotated to more specific terms (7):
- ado1 (adenosine kinase)
- apt1 (adenine phosphoribosyltransferase)
- hpt1 (xanthine phosphoribosyltransferase)
- isn1 (IMP 5'-nucleotidase)
- pgm2 (phosphoglucomutase)
- pud1 (pseudouridine-5'-phosphatase Pud1)
- SPOM_SPCC1020.07 (pseudouridine-5'-phosphatase)
